# ketone

Organism: Homo sapiens
Source: Harmonizome dataset GeneRIF Biological Term Annotations
Set type: biological term
Association: gene-biological term associations from literature-supported statements describing functions of genes
Measurement: association by literature curation

A compound in which a carbonyl group is bonded to two carbon atoms: R2C=O (neither R may be H). (Chemical Entities of Biological Interest Ontology, CHEBI_17087)

Genes (8):
- ACAT1 (acetyl-CoA acetyltransferase 1)
- BDH1 (3-hydroxybutyrate dehydrogenase 1)
- BDH2 (3-hydroxybutyrate dehydrogenase 2)
- BRCA1 (BRCA1 DNA repair associated)
- F2 (coagulation factor II, thrombin)
- MAPT (microtubule associated protein tau)
- OXCT1 (3-oxoacid CoA-transferase 1)
- PPARG (peroxisome proliferator activated receptor gamma)
